Lafora bodies
Mus musculus, Mouse Genome Informatics, Mammalian Phenotype annotations of single-gene genotypes

abnormal presence of insoluble periodic acid-Schiff-positive deposits that contain polyglucosan, a poorly branched form of glycogen, seen in familial myoclonic epilepsy; Lafora bodies develop in many tissues, including muscle, liver, and neurons, but it is generally believed that Lafora body accumulation ultimately leads to neuronal cell death

Identifier: MP:0014063
Synonyms: Lafora body accumulation
Parent terms: is a nervous system inclusion bodies

Genes whose perturbation gives this phenotype (2):
- Epm2a (epilepsy, progressive myoclonic epilepsy, type 2 gene alpha): Epm2a<tm1Kzy>/Epm2a<tm1Kzy> PMID:12019206; Epm2a<tm1Kzy>/Epm2a<tm1Kzy> PMID:22186026
- Nhlrc1 (NHL repeat containing 1): Nhlrc1<tm1(KOMP)Vlcg>/Nhlrc1<tm1(KOMP)Vlcg> PMID:20538597; Nhlrc1<tm1.2Geno>/Nhlrc1<tm1.2Geno> PMID:22186026; Nhlrc1<tm1Bmin>/Nhlrc1<tm1Bmin> PMID:21077101
